Organism: Candida albicans SC5314
Source: Gene Ontology annotations
Aspect: molecular function
Evidence codes: IBA biological aspect of ancestor; IDA direct assay

Genes annotated directly (3):
- ARO9: enables, IDA PMID:29199101; IBA
- CAALFM_C600210WA (2-aminoadipate transaminase): enables, IDA PMID:29199101; IDA PMID:26619256; IBA
- ARO8: enables, IDA PMID:29199101; IDA PMID:26619256; IBA

GO term: L-2-aminoadipate:2-oxoglutarate transaminase activity
Catalysis of the reaction: L-2-aminoadipate + 2-oxoglutarate = 2-oxoadipate + L-glutamate.
Identifier: GO:0047536
Synonyms: 2-aminoadipate aminotransferase activity; 2-aminoadipate transaminase activity
Parent terms: is a transaminase activity
